microRNA set: endocardial cushion development (GO:0003197)
Species: Rattus norvegicus
Database: miEAA, GO Annotations indirect mature

microRNAs (5):
- rno-miR-1-3p
- rno-miR-34a-3p
- rno-miR-34a-5p
- rno-miR-494-3p
- rno-miR-99a-5p
